Organism: Homo sapiens
Source: Human Protein Atlas

Genes (1485):
EPAS1, ZBTB16, FOXQ1, THAP10, ONECUT3, ZSCAN23, NR3C2, ZNF417, FOXK2, MECOM, ZNF696, TBP, TFEB, DMAP1, MYF6, ZNF835, ZNF628, ZNF423, ZNF35, POU3F2, ZNF497, FEV, LEUTX, PRDM10, MYT1,
LEF1, TGIF1, ZNF580, ZNF502, ZNF792, FOXD4L5, FOXP1, ZNF679, ZNF136, CDC5L, BBX, BHLHA15, LBX2, ZNF500, ZIC3, ZNF316, FOXD4L6, ZBTB14, GLIS3, GLI1, BARX2, ISL1, ZNF285, ZNFX1, PBX4,
TGIF2LX, PBRM1, TBX19, STAT5B, MEIS1, RELB, ATF4, NFKB2, ZNF875, ZNF667, BATF, ZNF311, ZNF491, IKZF1, HNF4A, E2F3, POU3F3, MXI1, FOXD4, TADA2B, IRX6, SPI1, SOX10, RFX5, ZNF169,
IRF5, THRB, OTP, NCOR2, HBP1, ZNF32, ZNF555, ZNF585B, ZNF26, ZNF557, HOXC9, MSX2, NR1D1, IRX2, ZBED2, ZNF101, ZNF436, ZNF583, PHTF1, FOXA2, ZNF419, ZNF396, PRDM2, SMARCC2, PEG3,
MIDEAS, NPAS3, ELF1, IRF7, HMGXB4, ELF5, UBTF, ATF2, ARID3B, MIER2, MKX, ZNF267, PITX1, CREB5, NCOA3, MGA, MLXIP, NKX6-3, ZNF527, ATF5, FOXR1, ZFAT, SREBF1, ZNF407, UNCX,
ZNF683, ZNF83, ZNF264, ZNF382, ZXDA, SSRP1, GRHL2, STAT4, RC3H2, ZBTB43, ZNF347, SOX12, NFE2L3, ZNF692, FIZ1, ZNF444, ZNF554, ZNF333, ZNF596, HMX3, CEBPD, RUNX3, TFAP2D, ZNF772, ZNF415,
ZBTB4, NFE2, CIC, SIX3, HEY2, ZKSCAN5, SALL2, PBX2, ZNF467, THAP6, OLIG1, ZNF649, ARID1A, NEUROD6, GLIS2, PHOX2B, CEBPG, NR6A1, ZNF639, ZNF841, THAP4, SMAD6, CLOCK, TP53, ZNF827,
KAT5, ZNF317, NR4A1, EBF2, FOXB2, ZSCAN20, ZNF430, ZNF8, MYOD1, ZNF616, ESX1, UBP1, PRRX1, KLF10, INSM1, ZNF226, TWIST1, KAT6B, IKZF2, HSFY1, GSC2, GABPA, FOXB1, ZBTB1, ZNF446,
ZNF28, ZNF836, KLF5, ZNF641, ARX, NFKBIE, LHX6, KAT7, MESP2, ZNF274, PAX6, SNAI2, ZFP28, ZNF536, RREB1, ZNF782, USF2, TSHZ2, BATF3, ZNF324B, SMAD5, STAT1, ZSCAN2, ZNF449, HOMEZ,
DNAJC1, FOXP3, NKX2-3, MAFA, NR1H3, LHX8, CREBZF, GFI1, ZNF292, NEUROD1, ZNF561, JARID2, MYBL1, ID4, ZNF564, ZNF160, CEBPE, FOXO3, RARG, HELT, ZNF25, ZNF48, ZBTB37, ZGPAT, ZSCAN22,
ZNF2, OSR1, NFATC4, POU6F2, ZNF431, CEBPA, RFX3, LBX1, RELA, NFYA, ZNF496, ZNF844, FLI1, ZNF620, ZNF660, ZNF618, ATOH1, POU4F2, ZNF182, DMRT2, NFKB1, NR2C2, STAT5A, DLX5, ZNF594,
ZNF91, TBPL1, SP110, HOXB6, TONSL, HOXA11, GLI4, CDX4, ZNF451, RXRG, ZNF195, CREB3L3, SMARCA1, GFI1B, VAX2, TAF1, RORB, KLF4, NFKBIB, ZNF729, ZIK1, GATA4, PRDM4, ZNF34, SHOX,
SP100, KLF15, ZBED6, YY1, ARID5A, ARNT, HIVEP2, ZNF501, TSC22D3, ZNF16, NR0B2, ZBTB45, NOTO, CRAMP1, ZNF322, ZBTB17, PAX1, LMX1B, BHLHE22, BCL11A, SOX5, ARID3C, ZBTB47, ZNF408, IRF8,
ZNF391, ALX3, ZNF524, SOHLH2, FOXJ2, FEZF1, ZNF776, PAX5, YY2, E2F2, ZNF213, ASCL1, SIX4, THAP9, ONECUT2, GZF1, SOX11, ATF1, TCF3, TET1, TBX18, MEIS3, ZNF319, ZNF724, ZNF669,
PRDM9, KLF17, ZNF132, ZNF576, PURB, ZBTB39, TBX1, ZNF66, EN1, LHX4, HNF1B, ZNF655, KDM5B, YBX2, HES6, ZSCAN26, ZNF416, ZNF223, ZNF202, FOXI1, ETV5, ZNF107, ZNF439, ZIM2, ZNF142,
ZNF544, ZNF517, OVOL3, KMT2A, ZNF808, VSX2, ZFP91, TEAD2, ZNF691, ZNF121, FOXD4L4, ZNF662, GATAD1, NR2E3, ZBTB21, ZNF208, PRDM6, CDX1, ZBTB12, HEY1, PROX1, ZNF18, MYNN, ZNF805, SMAD2,
HIF3A, NR1D2, ZBTB11, ZNF528, ZNF770, NEUROG1, ZNF837, TSC22D1, HOXA13, ZNF699, PBX1, BNC1, MAX, ZNF224, ZNF571, ATOH7, TCF25, PPARD, ZSCAN10, TBX22, ZNF736, MAFF, CTCFL, GCM2, BSX,
FOXI3, UBTFL1, ZNF85, HOXA7, TFAP2A, TP73, ZBED4, FOXD4L3, ZNF577, TEAD1, ELF3, CREB3, TEAD4, STAT2, HSF5, ZBTB32, ZIC1, NR5A1, NKX2-6, ZSCAN5B, FERD3L, ASCL3, TLX3, MEF2B, PURA,
ZNF76, NFIC, NRF1, ZNF563, ZBTB38, ETS2, ZNF134, ZKSCAN4, MTF1, SOX21, TRERF1, MXD3, TWIST2, TBXT, DMRTA2, ATRX, FOXR2, GATA2, IKZF5, E2F1, HOXD12, ZNF280A, BATF2, PKNOX2, DMRTC1,
IRX3, TSC22D4, ZFP3, ZNF541, ZNF300, HIC2, PKNOX1, ZNF780B, MIXL1, NCOR1, CUX1, ARGFX, ZSCAN4, ETV3L, GATA6, KLF2, ZNF860, NR4A3, ELK4, ZNF687, ZBTB42, ZNF689, STAT3, LHX5, EVX1,
ALX1, ZSCAN16, ZEB1, ZNF114, PAX4, ZHX2, ZNF623, ZNF280B, ZNF566, NKX6-1, NHLH1, DNMT1, ST18, CSRNP1, SP2, ZNF212, ZFP62, HOXD4, BMAL2, ZNF626, ZNF414, HOXB4, ZNF233, NFATC3, ZNF777,
AHR, FOXD1, NR3C1, ZNF552, ARID5B, HIC1, NR1I3, ZNF592, BHLHA9, NR5A2, ZNF239, FOXO4, ZNF572, ZNF664, ZNF93, ZNF184, KDM5A, ZNF397, ID2, ZNF337, ZNF256, ZBTB2, SMAD4, ZNF746, SP1,
ZNF133, HLX, KLF12, ZNF225, MEOX2, POU5F1, DMRTC1B, RFX7, SATB2, DUXA, ZNF98, ZNF260, ZNF181, TBX4, SNAI3, HSFY2, ZNF789, ZNF266, ZNF418, PHTF2, ZHX3, DPRX, HOXB13, ZNF99, DMRTA1,
THAP12, PAX7, ZNF799, ZNF695, IRF3, TBX3, ZNF24, HOXA4, NEUROD2, ZNF440, ZNF548, ZNF764, ZKSCAN3, NR1H4, NCOA2, HMX1, NPAS2, SOX15, EHF, ZIC2, HOXC8, ZNF581, ZNF268, ZNF584, MSX1,
CNOT4, NFXL1, GRHL3, PTF1A, NKX2-5, TEAD3, FOXJ1, ZNF707, ZNF7, ZNF710, ZIM3, FIGLA, HOXC11, NKX2-1, ZNF558, FOXC1, ERG, HES4, ZNF358, DLX3, E2F6, ZNF516, ZNF514, ZNF506, ZNF140,
ZNF138, RBPJ, ZNF468, ZIC4, ZNF589, ZNF479, ZNF668, MSC, TFCP2L1, NR1I2, ZSCAN5C, ZNF177, DNMT3B, ZNF615, NR1H2, ZNF653, ZFHX4, KLF1, ZNF384, ZNF674, RFX8, POU3F1, BARHL2, ZNF157, DRGX,
ZNF823, NSD2, LRRFIP2, ZNF573, ZNF10, NKX3-1, CDX2, HAND2, ZNF560, DMRT3, SIX6, PSPC1, ZNF335, GBX1, ZNF112, ZNF629, MYCL, SMAD9, NANOGNB, SP140, TFAM, SOX1, ZNF263, SOX14, MYBL2,
ZNF480, PRDM13, FEZF2, KDM2A, ZNF493, KLF8, TBX10, IRF9, ZNF613, TBX21, IRF2, BARX1, ETV6, XBP1, SALL1, ZNF883, ZNF534, ZNF671, NEUROG3, OLIG3, ZNF287, ZNF117, SMAD7, MYC, GATAD2B,
ZNF511, HOPX, ZNF366, ZNF551, ZNF155, HOXA9, HOXA3, MESP1, ZNF79, ZNF324, SPDEF, RFX4, ZNF334, ARID4A, HOXA10, HHEX, ZNF345, ZNF197, ZNF445, MXD4, HLF, PGR, NANOG, WIZ, THAP5,
DMRTC2, ZNF276, ZNF320, ZBTB44, POU5F2, VENTX, ZNF14, BCL11B, DMRTB1, TFE3, SIM2, ZBTB40, ZNF296, ZNF610, ZNF556, NFATC2, TFAP2C, VDR, POU2F3, ZNF559, FOXS1, DEAF1, ZNF652, TP63, ZNF813,
DBX2, BACH2, ADNP, ZNF549, ESR1, ETV2, RORC, ZBED5, MIER3, KLF6, SPIB, ZNF438, HSFX1, HSF4, ARNT2, ZNF658, HOXA5, ZNF569, MBD1, ZNF519, ZNF611, EBF4, ZNF30, CTCF, ZNF705A,
ZBED1, SALL3, ZNF708, PITX2, ZNF599, ZNF575, ZFP69, ZNF280C, ZNF232, TAL1, THAP1, ZNF17, FOXL1, AEBP2, ZNF426, TFDP1, ZBTB6, KLF11, GSC, TSC22D2, PRDM1, TCFL5, ZNF574, ZSCAN25, PLAGL2,
ZNF672, ZNF681, TFDP2, ZNF57, ZNF726, ZNF433, TBX5, ZNF251, ZNF282, RCOR2, PATZ1, SMARCE1, HOXB1, SREBF2, CREB3L2, ZNF547, ZNF227, HIVEP3, HOXD10, DMBX1, SOX7, ADNP2, ZNF562, ZNF229, BHLHE41,
ZNF605, ZNF518A, ZNF532, BACH1, PAX2, ZNF513, NR4A2, PAX8, HOXB7, VEZF1, ZNF816, HSFX2, LHX9, TRPS1, SALL4, HOXD13, HES2, ZNF678, FOXD4L1, E2F5, ZSCAN9, ZNF45, SIX5, RXRA, HIVEP1,
RLF, NFE2L1, ZNF410, MAFG, NCOA1, IRX1, HOXC10, NEUROG2, NFX1, ZNF766, ZNF879, JUNB, FOXN1, ZNF235, BCL6B, ZNF675, SP8, ZEB2, POU5F1B, POU2F2, ZNF154, MXD1, MNX1, SP5, DUX4,
ZNF33A, HOXB3, GATAD2A, ZNF141, FOS, NOBOX, NKX2-4, TGIF2, MEOX1, NRL, LHX2, EGR2, ZNF878, ZFP90, ZNF684, RHOXF2, ZNF654, DLX4, ZNF281, BMAL1, EGR1, HESX1, PPP1R13L, TAL2, TFAP2B,
GSX2, IRF1, CREM, LMX1A, ZBTB7A, TOX2, FOXA3, ZNF77, GATA3, ZBTB8B, CXXC1, ZFY, KDM5C, KDM5D, ZNF74, SCX, ZNF586, ZNF749, ZFP2, TCF7, GATA5, ZNF100, HES7, RBAK, ZNF189,
IRX4, HES3, THAP8, RUNX2, OSR2, ZNF71, GMEB2, ZSCAN12, MAF, HNF4G, ZNF730, ZNF425, CUX2, ZNF614, RAX2, ZFPM1, ZNF146, ZBTB48, PHOX2A, ZNF205, MYRF, ZNF697, ZNF222, HES1, ELK3,
RCOR3, MLXIPL, TCF15, ZNF180, TBPL2, PRDM15, NKX1-2, HSF2, ZNF625, ZFPM2, ZFP37, TCF7L2, GTF3A, ZXDB, ZNF215, ZNF22, IRX5, PLAG1, HMGXB3, ZBTB41, ZBTB33, MEIS2, IRF4, RBPJL, PRDM5,
NFIB, SHOX2, ZNF460, HOXC5, PBX3, NHLH2, SRY, FOXI2, TGIF2LY, MSGN1, RHOXF2B, ID1, PAX3, TSHZ1, ZNF530, ZNF350, ZNF354B, ZNF148, ZNF570, TOX4, RFXANK, ZSCAN21, ZNF780A, RFX6, ZNF248,
GMEB1, EOMES, ZBTB7C, EBF1, MLX, BHLHE23, VAX1, ESRRG, POU1F1, ZNF763, ZNF483, EGR3, ZSCAN5A, ZNF740, NFYC, EMX2, ZNF492, TOX, ZNF624, ZFP69B, ZNF284, PPARG, NPAS4, HOXC6, ZNF737,
PROP1, JUND, ZNF92, ARID2, OVOL1, ATOH8, HOXC13, ZNF43, ZNF518B, USF1, FOXA1, ZBTB7B, SCRT1, ONECUT1, ZNF735, ZNF773, PRDM8, HOXD3, SP6, AR, ZNF143, ZNF273, ZNF579, ZNF280D, ZNF75A,
KLF9, MYB, L3MBTL1, CASZ1, ZNF254, ZNF80, NR2F6, ZNF404, SOX9, ZKSCAN2, JDP2, PROX2, ZNF646, ZNF461, ZNF462, ZNF277, ZNF41, KLF3, IRF6, ZNF768, ZNF70, BARHL1, TCF23, ZBTB26, HOXA2,
ZNF165, NFIX, HOXD9, ZNF526, POU4F1, VSX1, ZNF485, ATF6B, NKX2-2, TBX15, SOX6, ZNF578, EN2, ZGLP1, FOSL2, ZNF732, BNC2, DNAJC2, ZNF383, BCL3, ZBED3, ZBTB5, RAX, DMRT1, MYT1L,
ZNF175, SMARCA5, ZC3H4, ETV1, SOHLH1, OTX2, SNAI1, EMX1, ATF3, ZNF219, ZNF705G, HMG20A, MAZ, TFCP2, ZFP14, EVX2, CEBPB, ETV4, ZNF75D, YBX3, ZFHX3, ZNF484, NKX2-8, OVOL2, MTA1,
SOX30, KAT8, FOXP4, RFX1, ZNF214, DLX2, ZNF432, ZNF853, ZNF490, CSRNP2, MAFK, IKZF3, FOXO1, DBX1, CREB3L1, SP3, ZFP1, ZNF771, TCF7L1, SRF, ZNF721, ASCL4, ZNF846, TBX6, RUNX1,
PAX9, SP7, ZNF3, ZNF81, TLX2, ZNF567, HMG20B, ETV7, NR2C1, ZBTB49, ZIC5, EBF3, SOX17, ZNF354C, ZBTB20, GRHL1, ZNF677, NR2F1, ZNF443, GCM1, ZFP57, RORA, SMARCC1, ZNF597, THAP2,
MTA2, ZNF469, ISX, NPAS1, FOXF1, MNT, ZNF37A, ZNF607, HMBOX1, ZNF676, TOX3, ZNF69, HAND1, IKZF4, MIER1, SPIC, RFXAP, LHX1, FOXJ3, ATF7, SOX2, ZNF470, NFIA, HSF1, ZNF582,
ZNF84, NFAT5, TEF, TCF21, PRDM14, ZNF19, ZNF211, ZNF790, NR0B1, ZNF441, SATB1, ZC3H8, CREB3L4, CREB1, ZXDC, NKX3-2, TBR1, POU4F3, HOXB2, ZNF234, TFAP2E, SOX13, FOXN4, HOXC4, DLX6,
TLX1, ZNF512, ASCL2, PRRX2, ZNF44, REST, ZSCAN1, TFEC, ZNF701, TCF12, ZNF680, HOXD1, ZNF682, ZKSCAN8, RFX2, ZNF600, ZNF510, ZNF230, GLIS1, ZNF619, ZFHX2, ZNF786, ZBTB18, ZNF700, HES5,
MZF1, RHOXF1, ZNF275, ZNF507, YBX1, NFKBID, ZNF200, ISL2, ZNF713, ZNF23, FOXM1, LHX3, ZNF814, HOXD11, ZNF471, NONO, CRX, ZNF709, ZNF341, ZNF253, ARID3A, ZNF775, ZFP30, FOXG1, ESRRB,
ZNF250, ETV3, ZFP92, ALX4, HIF1A, PHF5A, ZNF800, FOXH1, ZNF217, SP4, ESRRA, PITX3, ZNF521, SMAD1, DDIT3, RERE, DLX1, NR2E1, POU2F1, NKX6-2, PURG, DNMT3A, THAP7, RARA, SOX8,
ZNF765, ZNF174, FOXN2, SFPQ, NFKBIL1, ZSCAN31, HDX, ERF, DMTF1, FOXD3, HOXD8, MYCN, ZNF20, DBP, FOSB, FOXP2, BHLHE40, KLF16, ZSCAN32, ZNF362, LYAR, ARID1B, EGR4, ZNF778, GLI2,
MEF2C, NFE2L2, FOSL1, SOX4, ZNF565, RXRB, FOXK1, ZNF829, POGZ, NFKBIZ, FOXD2, KLF13, AIRE, KMT2B, ZNF454, ELF4, ZNF286A, LRRFIP1, ZNF546, HINFP, TCF4, FOXE1, ELF2, ZNF302, ZBTB24,
HMGA1, NFIL3, SOX3, SP140L, ZSCAN30, ZNF891, UTF1, KLF7, ZFP82, ZNF727, HOXB8, ZKSCAN7, FOXF2, BCL6, ZNF394, GATA1, ZNF343, ETS1, ZNF529, ZNF354A, ZBTB25, HOXA6, NKX1-1, ZBTB46, NFYB,
GLI3, ZNF329, CSRNP3, ZNF331, ATF6, ZNF644, ZNF793, ZNF791, ZNF33B, SIM1, NFKBIA, JUN, PRDM16, SP9, THAP3, ZNF665, ZNF236, PLAGL1, FOXL2, FOXE3, E2F8, REL, NR2F2, GBX2, SIX1,
ZNF606, MYF5, TBX2, ZHX1, MAFB, ZNF774, INSM2, HMGA2, ZSCAN29, ZBTB35, FOXN3, ZNF587, ZC3H6, WT1, THRA, CREBL2, MTA3, E2F4, KAT6A, SCRT2, ZNF257, SNAPC4, ZNF716, ZNF784, TSHZ3,
ZNF442, ZNF880, PDX1, ZNF543, ZNF568, NFATC1, ESR2, LYL1, OTX1, MEF2A, ELK1, THAP11, E4F1, OLIG2, HOXB5, ZNF627, MITF, ZNF785, GSX1, ZKSCAN1, SOX18, ZBTB22, SMAD3, NEUROD4, PPARA,
DNMT3L, ZNF845, TFAP4, ZNF705D, ARID4B, MEF2D, ZFX, ZNF398, ZNF711, SIX2, HMX2, ZNF283, HOXB9, ZNF90, TBX20, RARB, ZNF621, ZNF124, ZNF135, ID3, ZNF540, HEYL, ZFP42, ZNF648, FOXC2,
ZNF304, HOXC12, ZNF429, STAT6, ZNF512B, E2F7, ZNF585A, ZNF420, MYOG, ZNF670

Gene class: Transcription factors
